GO term: chondroitin hydrolase activity
Species: Macaca mulatta
Database: Gene Ontology annotations
Description: Catalysis of the hydrolysis of hexosaminic linkages in chondroitin, a linear polymer structure composed of the repeating disaccharide unit [->4)-D-glucuronic acid-(1->3)-N-acetyl-D-galactosamine-(1-], also written as [->4GlcUA1->3GalNAc1-].
Identifier: GO:0052757
Synonyms: chondroitin endo-beta-galactosaminidase activity
Parent terms: is a endogalactosaminidase activity
Aspect: molecular function
Evidence codes: IEA electronic annotation

Genes annotated directly (2):
- HYAL1 (hyaluronidase 1): enables, IEA
- HYAL4 (hyaluronidase 4): enables, IEA
